Gene set: MP_ABNORMAL_MAXILLA_MORPHOLOGY
Species: Mus musculus
Database: MSigDB 2026.2.Mm, Mammalian Phenotype Ontology
Description: any structural anomaly of the upper bony framework of the mouth where the superior teeth are held
Exact source: MP:0000455

Members (155):
Fgfr2, Rogdi, B9d2, Fgfr3, Sox9, Mmp2, Gja1, Zic3, Apaf1, Col1a1, Kcnj2, Slc39a13, Crkl, Ism1, Mir140, Gtf2ird1, Enam, Rbbp7, Pak1ip1, Dlx2, Dlg1, Ttc28, Hoxa3, Daam2, Ybx1,
Eya1, Mn1, Dlx5, Wdr19, Fuz, Gsc, Bnc2, Dnase1l2, Pfas, Brat1, Atpaf2, Kat14, Setd5, Csgalnact1, Esrp1, Bmp5, Cask, Foxc1, Fam20c, Brd4, Tgfb2, Alx1, Sp8, Npr2, Foxf2,
Gas1, Ift140, Kcnj13, Slc38a10, Eps8l3, Pax9, Trp63, Hipk2, Cyb561, Lrrk1, Sh3pxd2b, Cdh3, Arid5b, Foxi3, Gata3, Gad1, Asap1, Crebbp, Otx2, Fgf18, Chd1, Tmem107, Dlx6, Col2a1, E330023G01Rik,
Abhd5, Glg1, Cbfb, Chtop, Tfap2a, Gli2, Fbln1, Tcof1, Arl6, Rpgrip1l, Kmt2d, Ror2, Spry2, Insig1, Pkdcc, Mmp14, Jag2, Fgf9, Ccnd1, Six1, Dpp9, Cdon, Arsb, Nisch, Msx1,
Pax6, Lyn, Hras, Memo1, Sox11, Psph, Ide, Spred1, Scyl1, Ltbp3, Fgf13, Pitx2, Smoc1, Miga2, Zic5, Prdm16, Tiparp, Ifitm5, Dkk1, Ednrb, Gli3, Hyal2, Bmp3, Ift57, Ostm1,
Zeb1, Schip1, Vax1, Shh, Nedd4, Nfic, Ctnnbip1, Mks1, Hmgb1, Chst11, Pgap1, Trps1, Prickle1, Pias1, Tyk2, Rspo2, Nabp2, Lmna, Ryk, Phex, Bmp7, Ctnnb1, Pax7, Hnrnph2, Ltbp1,
Bcl11b, Sirt1, Ednra, Satb2, Prrx1
